Disease: myotonia congenita
Species: Homo sapiens
Database: Alliance of Genome Resources disease annotations
Description: A muscle tissue disease that is characterized by slow muscle relaxation associated with hyperexcitation of the muscle fibres.
Identifier: DOID:2106
Synonyms: Batten Turner congenital myopathy; Congenital Myotonia; Generalized Myotonia; Generalized Myotonias; myotonia levior; Thomsen and Becker disease
Parent terms: is a physical disorder; is a congenital myopathy; is a myotonic disease; is a Nervous System Heredodegenerative Disorders
Child terms with annotated genes: Becker disease (1); Thomsen disease (1)
Evidence codes: IAGP association of genotype and phenotype; IEA electronic annotation

Associated genes (13):
- CLCN1 (chloride voltage-gated channel 1): implicated, IAGP PMID:7951242 | implicated via orthology, IEA based on Clcn1 (Mmu)
- MSTO1 (misato mitochondrial distribution and morphology regulator 1): implicated via orthology, IEA based on mst (Dme)
- MYH1 (myosin heavy chain 1): implicated via orthology, IEA based on Mhc (Dme)
- MYH13 (myosin heavy chain 13): implicated via orthology, IEA based on Mhc (Dme)
- MYH15 (myosin heavy chain 15): implicated via orthology, IEA based on Mhc (Dme)
- MYH2 (myosin heavy chain 2): implicated via orthology, IEA based on Mhc (Dme)
- MYH3 (myosin heavy chain 3): implicated via orthology, IEA based on Mhc (Dme)
- MYH4 (myosin heavy chain 4): implicated via orthology, IEA based on Mhc (Dme)
- MYH6 (myosin heavy chain 6): implicated via orthology, IEA based on Mhc (Dme)
- MYH7 (myosin heavy chain 7): implicated via orthology, IEA based on Mhc (Dme)
- MYH7B (myosin heavy chain 7B): implicated via orthology, IEA based on Mhc (Dme)
- MYH8 (myosin heavy chain 8): implicated via orthology, IEA based on Mhc (Dme)
- SCN4A (sodium voltage-gated channel alpha subunit 4): implicated, IAGP PMID:21664816; IAGP
